Organism: Mus musculus
Source: Enrichr library MGI Mammalian Phenotype Level 4 2024
Set type: genes associated with a phenotype
Resource: http://www.informatics.jax.org/

Genes (19):
- Cdk4 (cyclin dependent kinase 4)
- Dnaaf6 (dynein axonemal assembly factor 6)
- Esr1 (estrogen receptor 1 (alpha))
- Fut1 (fucosyltransferase 1)
- Hoxd10 (homeobox D10)
- Kit (Kit proto-oncogene receptor tyrosine kinase)
- Mefv (Mediterranean fever)
- Mov10l1 (Mov10 like RISC complex RNA helicase 1)
- Phf13 (PHD finger protein 13)
- Pla2g10 (phospholipase A2, group X)
- Pla2g3 (phospholipase A2, group III)
- Rbp4 (retinol binding protein 4, plasma)
- Rsph1 (radial spoke head 1 homolog (Chlamydomonas))
- Semg1 (semenogelin 1)
- Taldo1 (transaldolase 1)
- TCAM1P
- Tdrd7 (tudor domain containing 7)
- Tex19.1 (testis expressed gene 19.1)
- Tgm4 (transglutaminase 4 (prostate))

Gene list: Abnormal Male Reproductive System Physiology MP:0003698
